resistance to chemicals: decreased (ketoconazole)
Nakaseomyces glabratus CBS 138, Candida Genome Database phenotype annotations

Parent terms: is a resistance to chemicals: decreased

Genes whose perturbation gives this phenotype (35):
- ARG81 (Arg81p): null, haploid, classical genetics PMID:24657903
- ARO80 (Aro80p): null, haploid, classical genetics PMID:24657903
- CDR1 (pleiotropic drug resistance family ABC transporter): null, haploid, classical genetics PMID:10543759
- CNA1: null, haploid, classical genetics PMID:22690377
- CNB1 (calcineurin regulatory subunit B): null, haploid, classical genetics PMID:22690377
- DAL81 (Dal81p): null, haploid, classical genetics PMID:24657903
- EPA3 (EPA3): null, haploid, classical genetics PMID:30348666
- ERG6 (sterol 24-C-methyltransferase): unspecified, haploid, classical genetics PMID:17158937
- GAL11A (GAL11A): null, haploid, classical genetics PMID:18385733
- GAS1: null, haploid, classical genetics PMID:26512119
- GVI51_F02255 (uncharacterized protein): null, haploid, classical genetics PMID:24657903
- GVI51_G09603 (uncharacterized protein): null, haploid, classical genetics PMID:24657903
- GVI51_J07007 (Zn(II)2Cys6 transcription factor): null, haploid, classical genetics PMID:24657903
- HAP1A: null, haploid, classical genetics PMID:24657903; null, haploid, classical genetics PMID:35050001
- HAP1B: null, haploid, classical genetics PMID:24657903
- HTA2 (histone H2A): null, haploid, classical genetics PMID:36448018
- LYS14 (Lys14p): null, haploid, classical genetics PMID:24657903
- MED2 (Med2p): null, homozygous diploid, classical genetics PMID:25070095
- MNN4 (Mnn4p): null, haploid, classical genetics PMID:36448018
- PDR1 (drug-responsive transcription factor PDR1): null, haploid, classical genetics PMID:24657903
- PDR16 (phosphatidylinositol transporter): null, haploid, classical genetics PMID:23939632
- PUT3 (Put3p): null, haploid, classical genetics PMID:24657903
- QCR8 (ubiquinol--cytochrome-c reductase subunit 8): null, haploid, classical genetics PMID:36448018
- RAD6 (E2 ubiquitin-conjugating protein RAD6): null, haploid, classical genetics PMID:36448018
- RDS2 (gluconeogenesis transcription factor RDS2): null, haploid, classical genetics PMID:24657903
- RTT106 (Rtt106p): null, haploid, classical genetics PMID:35413952
- SNF2 (SWI/SNF catalytic subunit SNF2): null, haploid, classical genetics PMID:35413952
- SNQ2 (pleiotropic drug resistance family ABC transporter): null, haploid, classical genetics PMID:18312269
- STB5 (Stb5p): null, haploid, classical genetics PMID:24657903
- SUT2 (Sut2p): null, haploid, classical genetics PMID:24657903
- TOG1: null, haploid, classical genetics PMID:24657903
- TPO1_1: null, haploid, classical genetics PMID:26512119
- TPO1_2 (MFS transporter): null, haploid, classical genetics PMID:26512119
- YRR1 (Yrr1p): null, haploid, classical genetics PMID:24657903
- ZCF16: null, haploid, classical genetics PMID:24657903
